# PMC10137309__F1

Organism: Homo sapiens
Source: Harmonizome dataset PFOCR Pathway Figure Associations 2024
Set type: pathway
Association: protein-pathway associations extracted from figures in published literature
Measurement: association by literature curation

Extravasation steps in breast cancer brain metastasis (Pathway Figure Optical Character Recognition, )

Genes (15):
ADAM8, ALCAM, CD24, CD44, CXCR4, GBP1, HBEGF, HPSE, MFSD2A, MMP1, MMP9, MT-CO2, MUC1, SEMA4D, ST6GALNAC5

Study: PMC10137309
Link: https://pfocr.wikipathways.org/figures/PMC10137309__F1.html
